Set: abnormal visceral yolk sac morphology
Species: Mus musculus (genes given as human orthologs)
Database: Harmonizome dataset MPO Gene-Phenotype Associations
Description: any structural anomaly of the extraembryonic tissue membrane, formed from the visceral endoderm and the extraembryonic mesoderm, which is located ventral to the embryonic disc and is connected to the presumptive midgut of the embryo; the yolk that it contains is the site of embryonic hematopoiesis and vitelline circulation is involved in early embryonic circulation; it is the origin of the primordial germ cells (Mammalian Phenotype Ontology, MP_0001718)
Link: http://www.informatics.jax.org/searches/Phat.cgi?id=MP:0001718
Set type: phenotype
Association: gene-phenotype associations from phenotyping studies of knockout mice
Measurement: association by various assays depending on phenotype

Genes (180):
ACVRL1, ADAM10, ADAR, ADM, AGO2, ANGPTL6, ANKRD17, APEX1, APH1A, APOB, ARAP3, ARID1A, ARID3A, ARNT, ATP7A, BMP4, BRCA2, CASP8, CBFB, CCM2, CCNF, CDH1, CDH2, CDH5, CHM,
COL5A1, CRB2, CREBBP, CRIPTO, CSK, CUBN, CUL4B, DICER1, DLC1, DLL4, DNMT1, DNMT3L, EFNB2, EGLN1, ELAVL1, ELP1, ENG, ENPP2, EPB41L5, EPHB4, EPOR, ERF, ETV2, ETV6, EXOC4,
F2, F3, F5, FBXW7, FGFR1, FGG, FLI1, FLT1, FLT4, FN1, FOSL1, FOXF1, FOXO1, FURIN, FZD5, GATA1, GATA2, GATA4, GLMN, GNA13, GTF2IRD1, HAND1, HAS2, HIF1A, HNF4A,
HSD17B12, HSD17B7, HUS1, IHH, ITGB8, JAG1, KAT7, KDM6A, KDM8, KDR, KLF2, KLF6, KRIT1, LAMC1, LDB1, LEFTY2, LEMD3, LMO2, MAP2K1, MAP3K3, MAP3K7, MAPK14, MAPK7, MECOM, MIB1,
MRTFB, MTTP, MYC, MYCN, MYH9, MYL7, MYOCD, NCSTN, NKX2-5, NODAL, NOTCH1, NPM1, NRP1, NSDHL, OTX2, OVOL2, PAK4, PAXIP1, PIGA, PIK3CA, PLCG1, PLPP3, PNPLA6, POGLUT1, PPP3R1,
PRKAR1A, PTK2, PTPN11, PTPRB, PTPRJ, QKI, RAPGEF2, RASA1, RASIP1, RB1, RBPJ, RECK, REV3L, RNF7, RSPO3, RUNX1, S1PR1, SEC24B, SETD2, SHC1, SLC25A19, SLC34A2, SLC8A1, SMAD5, SOS1,
SOX7, STK11, TAL1, TBX20, TBX3, TEAD1, TEK, TFDP1, TFPI, TGFB1, TGFBR1, TGFBR2, TMEM100, TMOD1, TNRC6A, TSIX, TTN, TXNRD1, UBP1, UBR4, UBR5, VEGFA, WASF2, WNK1, WNT3,
YAP1, ZFAT, ZFP36L1, ZFPM1, ZMIZ1
